Organism: Drosophila melanogaster
Source: FlyEnrichr library GO Biological Process GeneRIF
Set type: genes linked to the term through PubMed papers that mention both

Genes (11):
- asp (abnormal spindle)
- Cdk7 (Cyclin-dependent kinase 7)
- Chro (Chromator)
- CYLD (Cylindromatosis)
- east (enhanced adult sensory threshold)
- Mms19 (Mms19)
- Mps1 (Monopolar spindle 1)
- msps (mini spindles)
- Mgtor (Megator)
- mud (mushroom body defect)
- Pp1-87B (Protein phosphatase 1 at 87B)

Gene set: spindle assembly (GO:0051225)
